Set: PMC10379139__F2
Species: Homo sapiens
Database: Harmonizome dataset PFOCR Pathway Figure Associations 2024
Description: Genetic Risk Factors Related to Coronary Artery Disease and Role of Transforming Growth Factor Beta 1 Polymorphisms (Pathway Figure Optical Character Recognition, )
Study: PMC10379139
Link: https://pfocr.wikipathways.org/figures/PMC10379139__F2.html
Set type: pathway
Association: protein-pathway associations extracted from figures in published literature
Measurement: association by literature curation

Genes (9):
- TGFBR1 (transforming growth factor beta receptor 1)
- TGFBR3 (transforming growth factor beta receptor 3)
- TGFB1 (transforming growth factor beta 1)
- SMAD3 (SMAD family member 3)
- TGFB3 (transforming growth factor beta 3)
- SMAD4 (SMAD family member 4)
- SMAD2 (SMAD family member 2)
- TGFB2 (transforming growth factor beta 2)
- TGFBR2 (transforming growth factor beta receptor 2)
